Structure: lateral antennal lobe tract projection neuron
Species: Drosophila melanogaster
Database: Alliance of Genome Resources curated wild-type expression
Description: Projection neuron that fasciculates with the lateral antennal lobe tract of the adult brain. This class includes various multiglomerular projection neurons that do not innervate the mushroom body and some uniglomerular projection neurons (with dendrites in VL1 and VP1) whose axons terminate in the mushroom body calyx and the lateral horn.
Identifier: FBbt:00100224
Synonyms: AL-lPN; lACT projection neuron; lALT neuron; lAPT projection neuron; lateral APT projection neuron; lPN
Parent terms: is a adult antennal lobe projection neuron

Genes expressed here (1):
- fru (fruitless): (adult stage, in situ reporter) PMID:22592945
